Organism: Xenopus tropicalis
Source: Alliance of Genome Resources disease annotations
Evidence codes: IEA electronic annotation

Associated genes (10):
- faslg (Fas ligand): marker via orthology, IEA based on FASLG (Hsa)
- cd44 (CD44 molecule (IN blood group)): implicated via orthology, IEA based on CD44 (Hsa)
- cdh3 (cadherin 3): marker via orthology, IEA based on CDH1 (Hsa)
- ccnd2 (cyclin D2): implicated via orthology, IEA based on CCND2 (Hsa)
- stat5b (signal transducer and activator of transcription 5B): marker via orthology, IEA based on STAT5A (Hsa)
- ctnna1 (catenin alpha 1): marker via orthology, IEA based on CTNNA1 (Hsa)
- ctnnb1 (catenin beta 1): marker via orthology, IEA based on CTNNB1 (Hsa)
- ccnd1 (cyclin D1): implicated via orthology, IEA based on CCND1 (Hsa)
- cdh1 (cadherin 1, type 1): marker via orthology, IEA based on CDH1 (Hsa)
- erbb2 (erb-b2 receptor tyrosine kinase 2): marker via orthology, IEA based on ERBB2 (Hsa)

Disease: invasive lobular carcinoma
A breast lobular carcinoma that is characterized by infiltration into the tissue of the breast outside of the lobule where it originated.
Identifier: DOID:3457
Synonyms: infiltrating lobular carcinoma; invasive lobular breast carcinoma
Parent terms: is a breast lobular carcinoma
